Gene set: C3orf64
Species: Homo sapiens
Database: Enrichr library BioPlex 2017
Set type: proteins that physically interact with the named protein or belong to its complex
Resource: http://bioplex.hms.harvard.edu/

Genes (14):
PLA2G10, LYZL1, SCGB2A2, PLAUR, LYPD1, TRAC, SCGB1D1, PSG8, PRG3, A2M, F9, IFI30, INSL5, PTPRK
